Abnormality of somatosensory evoked potentials
Homo sapiens, Human Phenotype Ontology gene annotations

An abnormality of somatosensory evoked potentials (SSEP), i.e., of the electrical signals of sensation going from the body to the brain in response to a defined stimulus. Recording electrodes are placed over the scalp, spine, and peripheral nerves proximal to the stimulation site. Clinical studies generally use electrical stimulation of peripheral nerves to elicit potentials. SSEP testing determines whether peripheral sensory nerves are able to transmit sensory information like pain, temperature, and touch to the brain. Abnormal SSEPs can result from dysfunction at the level of the peripheral nerve, plexus, spinal root, spinal cord, brain stem, thalamocortical projections, or primary somatosensory cortex.

Identifier: HP:0007377
Synonyms: Abnormality of SSEPs
Parent terms: is a Abnormality of peripheral nervous system electrophysiology; is a Abnormal brain-evoked potentials
Child terms with annotated genes: Giant somatosensory evoked potentials (6); Enhancement of the C-reflex (4); Prolonged somatosensory evoked potentials (1); Abnormality of peripheral somatosensory evoked potentials (1); Delayed somatosensory central conduction time (4)

Genes with this phenotype in their diseases (9):
- ATXN1 (ataxin 1): Spinocerebellar ataxia type 1 (ORPHA:98755, frequent)
- CYP27A1 (cytochrome P450 family 27 subfamily A member 1): Cerebrotendinous xanthomatosis (ORPHA:909, frequent)
- FDXR (ferredoxin reductase): multiple mitochondrial dysfunctions syndrome 9B (OMIM:620887, 1/1)
- GJC2 (gap junction protein gamma 2): Autosomal recessive spastic paraplegia type 44 (ORPHA:320401, very frequent)
- LMNB1 (lamin B1): Adult-onset autosomal dominant leukodystrophy (ORPHA:99027, frequent)
- PLP1 (proteolipid protein 1): Pelizaeus-Merzbacher disease, classic form (ORPHA:280219, frequent)
- PRPS1 (phosphoribosyl pyrophosphate synthetase 1): Lethal ataxia with deafness and optic atrophy (ORPHA:1187, very frequent)
- TIMM8A (translocase of inner mitochondrial membrane 8A): Mohr-Tranebjaerg syndrome (ORPHA:52368, frequent)
- TUBA4A (tubulin alpha 4a): spastic ataxia 11, autosomal dominant (OMIM:621226, 6/6)

Genes in whose patients this phenotype was looked for and not seen (1):
- SPG7 (SPG7 matrix AAA peptidase subunit, paraplegin): hereditary spastic paraplegia 7 (OMIM:607259, 0/3)

Further genes annotated to more specific terms (12):
TTPA, ABCD1, EPM2A, NHLRC1, HYCC1, YEATS2, MORC2, STARD7, MARCHF6, SEMA6B, SAMD12, TBC1D24
